# sulfuric ester hydrolase activity

Organism: Caenorhabditis elegans
Source: Gene Ontology annotations
Aspect: molecular function
Evidence codes: IBA biological aspect of ancestor; IEA electronic annotation

Catalysis of the reaction: RSO-R' + H2O = RSOOH + R'H. This reaction is the hydrolysis of a sulfuric ester bond, an ester formed from sulfuric acid, O=SO(OH)2.

Genes annotated directly (1):
- sul-3 (Sulfatase N-terminal domain-containing protein): enables, IEA; IBA

Further genes annotated to more specific terms (1):
sul-1

Identifier: GO:0008484
Synonyms: sulfatase activity; sulphuric ester hydrolase activity
Parent terms: is a hydrolase activity, acting on ester bonds
Child terms with annotated genes: N-acetylglucosamine-6-sulfatase activity (1)
